# spleen cancer

Organism: Homo sapiens
Source: Harmonizome dataset DISEASES Text-mining Gene-Disease Association Evidence Scores
Set type: disease
Association: gene-disease associations from automated text-mining of biomedical literature
Measurement: association by text-mining

A lymphatic system cancer that affects white blood cells and involves tumor deposits in the spleen. (Human Disease Ontology, DOID_672)

Genes (7):
- HBA1 (hemoglobin subunit alpha 1)
- HBA2 (hemoglobin subunit alpha 2)
- F8 (coagulation factor VIII)
- CD163 (CD163 molecule)
- CD34 (CD34 molecule)
- VWF (von Willebrand factor)
- CD68 (CD68 molecule)
